microRNA: gga-miR-6661-5p
Species: Gallus gallus
Database: miRDB v6.0
Method: targets predicted by MirTarget, scored from 50 to 100; a score above 80 is most likely real

Predicted targets, score 80 to 90 (53):
ABHD6, ABL2, AFF4, ATCAY, ATP10B, CCDC13, CCDC92B, CCNI2, CDK5RAP1, CDR2L, CNTN3, COL8A2, DOCK5, EHF, FAM155B, FBXO42, FBXW11, FCN3, GAS7, GSTA2, H6PD, HRH2, ITGB2, JPH1, KCNAB2,
KCNG2, KIF21B, LAMTOR3, LZTS3, MAP2K3, MBNL3, MFSD13A, NHLH1, NPLOC4, PASK, PIEZO1, PKNOX1, PLXNA1, PPM1A, PRADC1, RAB11FIP3, RER1, RGS8, SEPTIN9, SFRP1, SGCG, SMG7, SUSD6, TLCD3A, TMEM170A,
TRPC5, VSTM2L, WDFY1

Predicted targets, score 90 to 100 (14):
ADCY1, CDK18, CLEC16A, DDA1, DHX58, F5, IGF2BP3, IRF7, NAGPA, PGP, PLAGL2, SCNN1D, TEX264, ZBTB43

Transcript models since retired from RefSeq, score 80 or more (55):
- XM_004935493
- XM_004935494
- XM_004945358
- XM_004948741
- XM_015273685
- XM_015273686
- XM_015274588
- XM_015275838
- XM_015277085
- XM_015277088
- XM_015278245
- XM_015278246
- XM_015278247
- XM_015278248
- XM_015278249
- XM_015278253
- XM_015278254
- XM_015278255
- XM_015279150
- XM_015284909
- XM_015285631
- XM_015285640
- XM_015286092
- XM_015289136
- XM_015290449
- XM_015290450
- XM_015290451
- XM_015290453
- XM_015290455
- XM_015290456
- XM_015290457
- XM_015291525
- XM_015294063
- XM_015294706
- XM_015294726
- XM_015295215
- XM_015295220
- XM_015295223
- XM_015295338
- XM_015296111
- XM_015296153
- XM_015296458
- XM_015297029
- XM_015297072
- XM_015297488
- XM_015297491
- XM_015298359
- XM_015299600
- XM_015299835
- XM_015300078
- XM_015300914
- XM_015300937
- XM_414946
- XM_417326
- XM_419584
